decreased phosphatidylserine binding
Schizosaccharomyces pombe, PomBase single-locus phenotype annotations

A molecular function phenotype in which occurrence of phosphatidylserine binding by a gene product (usually a protein) in a mutant is decreased. The affected gene product may be encoded by the mutated gene, or by a different gene.

Identifier: FYPO:0008077
Parent terms: is a decreased phospholipid binding

Genes whose perturbation gives this phenotype (3):
- mid1 (anillin-related medial ring protein Mid1): mid1-3A (amino_acid_mutation, Not assayed or wild type, microscopy) PMID:25959226
- scs2 (VAP family protein): scs2-T39A,T40A (amino_acid_mutation, Not assayed or wild type, Other) PMID:39110593; scs2-3KA (amino_acid_mutation, Not assayed or wild type, Other) PMID:39110593
- scs22 (VAMP/synaptobrevin-associated protein family protein): scs22-3KA (amino_acid_mutation, Not assayed or wild type, Other) PMID:39110593
